Bromodomain
Homo sapiens, Enrichr library Pfam InterPro Domains

Set type: genes whose proteins contain a domain or belong to a family
Resource: ftp://ftp.ebi.ac.uk/pub/databases/interpro/

Genes (33):
TAF1, ZMYND11, BAZ1A, BRWD1, ZMYND8, CECR2, CREBBP, TAF1L, PHIP, ATAD2B, BRWD3, KAT2A, BPTF, BRDT, ATAD2, PBRM1, BRD8, BAZ1B, BRD7, SMARCA4, KAT2B, BRD3, TRIM33, BRD1, IPR001487,
ASH1L, BRD9, TRIM24, SP140, BRPF1, BRD4, BRD2, BRPF3
